Phenotype: increased skin pigmentation
Species: Mus musculus
Database: Mouse Genome Informatics, Mammalian Phenotype annotations of single-gene genotypes
Description: visually detectable excess of pigment present in the skin
Identifier: MP:0030926
Synonyms: cutaneous hyperpigmentation; darkened skin; darkening of the skin; skin hyperpigmentation
Parent terms: is a hyperpigmentation; is a abnormal skin pigmentation

Genes whose perturbation gives this phenotype (1):
- Rad50 (RAD50 double strand break repair protein): Rad50<tm4.1Jpt>/Rad50<+> PMID:24532689
